Transcription factor: Isx (intestine specific homeobox) (part 2 of 5)
Species: Mus musculus
Database: UniBind robust binding sites
Method: ChIP-seq peaks with a well-placed motif match, within 1000 bases of a transcription start site; from most of the collection's experiments

Genes with a site, most supported first, continued:
Zfp874a, Gm38307, Zfp874b, Zfp58, Zfp87, Gm26965, Zfp748, 9430065F17Rik, Zfp738, Tent4a, Srd5a1, Med10, Mrpl36, Clptm1l, Trip13, Brd9, Exoc3, Pdcd6, Zfp72, ENSMUSG00000112964, Zfp825, Gm49763, Gm47469, Rfesd, Arsk,
Skic3, Slf1, 2210408I21Rik, Arb2a, Arrdc3, ENSMUSG00000089827, ENSMUSG00000114554, 9330111N05Rik, Gm4211, Gm4813, Cetn3, ENSMUSG00000097793, Tmem161b, A230107N01Rik, Rasa1, Cox7c, ENSMUSG00000089940, Rps23, Atg10, Zcchc9, Msh3, Dhfr, Fam151b, Zfyve16, Serinc5,
Tent2, ENSMUSG00000093106, Ap3b1, Gm9776, Aggf1, ENSMUSG00000113631, Iqgap2, Poc5, Gfm2, Nsa2, Hexb, Ankra2, Utp15, Ptcd2, Mrps27, Bdp1, Smn1, Rad17, ENSMUSG00000052293, ENSMUSG00000078941, Cdk7, Kdg4, Cenph, Gm37830, Pik3r1,
ENSMUSG00000064455, Gm16416, Srek1, Erbin, Ppwd1, Cenpk, Cwc27, Srek1ip1, Rgs7bp, Dimt1, Zswim6, Smim15, Mir1904, ENSMUSG00000114307, Gm38397, Gpbp1, Gm15326, Plpp1, Mir449c, Cdc20b, Arl15, Ndufs4, Mrps30, ENSMUSG00000097411, 4833420G17Rik,
Hmgcs1, Zbtb35, Cep15, Gm49355, Psmd6, Il3ra, Gm48860, Gm47743, Oxsm, Gm47794, Gm48163, Rpl15, Nkiras1, Ube2e1, Saysd1, Nudt13, Ecd, Fam149b, Anxa7, Ppp3cb, 1810062O18Rik, Usp54, ENSMUSG00000099966, Sec24c, Zswim8,
Plau, Ap3m1, Adk, Kat6b, Dusp13b, ENSMUSG00000084940, Gm23502, ENSMUSG00000114352, Zmiz1, Gm47920, ENSMUSG00000104183, Pde12, ENSMUSG00000096052, Mir7672, Arhgef3, Gm49616, Tasor, Selenok, Actr8, Tkt, Prkcd, Rft1, Nek4, Gnl3, Uqcc5,
Dnah1, Gm49217, Capn7, Sh3bp5, Eaf1, Mettl6, ENSMUSG00000057606, Ankrd28, Dph3, Oxnad1, Timm23, Parg, Ercc6, Wdfy4, Glud1, Shld2, Bmpr1a, Wapl, ENSMUSG00000115007, Ptger2, Psmc6, Styx, Cdkn3, Cnih1, Gm48933,
Gm18811, Wdhd1, Socs4, Mapk1ip1l, ENSMUSG00000114977, Lgals3, Dlgap5, Ktn1, Ap5m1, Exoc5, Naa30, Parp2, Rpph1, Tep1, Klhl33, Pip4p1, Gm49038, Rnase4, Ang, Hnrnpc, Supt16, ENSMUSG00000097533, Tox4, Rab2b, Mettl3,
Or4e2, Trav16, Dad1, Abhd4, Mir686, Psmb5, Cdh24, Gm17606, Acin1, 1700123O20Rik, Cebpe, Slc7a8, Homez, Ppp1r3e, Ap1g2, Dhrs4, Carmil3, Psme1, Rnf31, Psme2, Irf9, Ipo4, Tm9sf1, Gm49747, Gmpr2,
Nedd8, Tinf2, Gm49067, Rabggta, Dhrs1, Nop9, Cideb, Ripk3, Mcpt8, Ctsg, Cpap, Parp4, Mphosph8, Btf3-ps18, Cryl1, Il17d, Eef1akmt1, 1700039M10Rik, Lats2, Gm49361, Sap18, Mir3077, Ska3, Mrpl57, Micu2,
ENSMUSG00000097303, Cdadc1, Mtmr6, Spata13, Arl11, ENSMUSG00000097997, ENSMUSG00000098626, ENSMUSG00000102151, Rnaseh2b, Ints6, Wdfy2, Mir8098, Mir6541, Ctsb, Mtmr9, Hmbox1, Ints9, Extl3, Fzd3, Elp3, Bnip3l, Dock5, Egr3, Bin3, Ccar2,
9930012K11Rik, Ppp3cc, Polr3d, Mir320, Dok2, Gm49293, Gm4606, Rb1, Rubcnl, Zc3h13, Cog3, Gm48931, Gtf2f2, Gpalpp1, Nufip1, Gm30246, Vwa8, Naa16, Kbtbd7, Kbtbd6, Wbp4, Elf1, Sugt1, Tdrd3, Pibf1,
Dis3, Tbc1d4, Commd6, ENSMUSG00000088971, Cln5, Obi1, Gm31072, 1700100I10Rik, Tgds, Abcc4, Gm16835, Uggt2, Stk24, Ubac2, ENSMUSG00000102112, Tm9sf2, ENSMUSG00000085615, Ghr, Oxct1, ENSMUSG00000087221, Card6, Rpl37, Ttc33, ENSMUSG00000087532, Gm49095,
Wdr70, Nup155, Nipbl, Nadk2, Lmbrd2, Skp2, Brix1, Rad1, Sub1, Golph3, 1810049J17Rik, Drosha, 6030458C11Rik, Retreg1, Zfp622, ENSMUSG00000115641, Ropn1l, Gm49208, Cct5, Atpsckmt, Rpl30, ENSMUSG00000115685, Vps13b, Polr2k, Spag1,
ENSMUSG00000115715, Pabpc1, Gm49262, Ywhaz, Gm10384, Zfp706, Gm26766, Ubr5, Gm49312, Gm8705, Klf10, Azin1, Gm49077, Atp6v1c1, Slc25a32, Dcaf13, Lrp12, Angpt1, Eif3e, Emc2, Gm10373, Eny2, Nudcd1, Ebag9, Trps1,
Mir1907, Eif3h, Utp23, Rad21, Med30, Dscc1, Mtbp, Mrpl13, Zhx2, Derl1, Tbc1d31, 9130401M01Rik, Ntaq1, Fam91a1, Tyw2, Rnf139, Gm49356, Ndufb9, Tatdn1, Trib1, Gm19510, ENSMUSG00000097493, Myc, Asap1, Tmem71,
Phf20l1, ENSMUSG00000116289, Zfat, ENSMUSG00000093387, Trappc9, ENSMUSG00000099958, 4933427E11Rik, Jrk, Ly6e, ENSMUSG00000101132, Gm37042, Ly6c2, Mafa, Zc3h3, Gfus, Zfp623, Zfp707, ENSMUSG00000116120, Sack1h, Iqank1, Scrib, Puf60, Nrbp2, Smpd5, Gpaa1,
Hgh1, Hsf1, Bop1, Fbxl6, Slc52a2, Zftraf1, Ppp1r16a, Gpt, Slc33a2, C030006K11Rik, Zfp251, Zfp7, Gm49527, Commd5, Rpl8, Zfp647, 1110038F14Rik, Txn2, Foxred2, Eif3d, Ncf4, Csf2rb2, Csf2rb, Gm26329, Tst,
Mpst, Rac2, Cyth4, Card10, Gga1, Gm49510, Sh3bp1, Nol12, Eif3l, Micall1, Polr2f, 1700088E04Rik, Pick1, Gm49486, Pla2g6, Csnk1e, Kdelr3, Tomm22, Gm16575, Dnal4, Mief1, Atf4, Rps19bp1, Gm23220, Enthd1,
A430088P11Rik, Mrtfa, 4930483J18Rik, 8430426J06Rik, Slc25a17, Ep300, ENSMUSG00000080527, ENSMUSG00000103520, L3mbtl2, Rangap1, Zc3h7b, Tob2, Gm49476, Aco2, Phf5a, Polr3h, Xrcc6, Desi1, Snu13, Ccdc134, Mir33, Smdt1, Gm20324, Rrp7a, Poldip3,
Rnu12, Cyb5r3, Gm49463, Pacsin2, Ttll1, Mcat, ENSMUSG00000115925, Parvg, Phf21b, Lncppara, Cdpf1, Ttc38, Gtse1, Trmu, Gm49548, ENSMUSG00000089680, Tbc1d22a, Creld2, Alg12, Trabd, 1810021B22Rik, Selenoo, Tubgcp6, Sbf1, Ncaph2,
Lmf2, Sco2, ENSMUSG00000079242, Alg10, Zcrb1, Pphln1, Twf1, Ano6, ENSMUSG00000097643, Rapgef3, Pfkm, Senp1, ENSMUSG00000097150, ENSMUSG00000091050, Cacnb3, Ddx23, Arf3, Lmbr1l, C1ql4, Mcrs1, 1700120C14Rik, Tmbim6, Nckap5l, Bcdin3d, Gm25897,
Larp4, ENSMUSG00000100084, Atf1, Tmt1a, Tfcp2, Pou6f1, Galnt6, Atg101, Soat2, Zfp740, Slc61a1, Pfdn5, Myg1, Prr13, Pcbp2, Tarbp2, Atf7, Atp5mc2, Mir688, Hoxc10, Copz1, Zfp385a, Itga5, Gtsf1, Nckap1l,
Mefv, Zfp263, Naa60, Gm20695, ENSMUSG00000005983, Ift38, ENSMUSG00000103481, ENSMUSG00000085048, Trap1, Pam16, Coro7, Nmral1, Cdip1, Ubald1, Mgrn1, Nudt16l1, Gm16861, Smim22, Alg1, Eef2kmt, Mettl22, Pmm2, Tmem186, Hapstr1, Nubp1,
Clec16a, Litaf, Zc3h7a, Rsl1d1, 2610020C07Rik, Gspt1, Mir1945, Snx29, Ercc4, Bfar, Pphln1-ps1, A930007A09Rik, Rrn3, Mpv17l, Pdxdc1, Ube2v2, Mzt2, Top3b, Ppm1f, Ppil2, Ccdc116, Ydjc, Rimbp3, Hic2, Gm49573,
Tmem191, Snap29, Pi4ka, Lztr1, Thap7, Gm49785, Klhl22, Dgcr2, Gm20518, Slc25a1, Dgcr6, Ranbp1, Trmt2a, Tango2, ENSMUSG00000087556, Comt, Txnrd2, Hira, Mrpl40, Klhl6, Klhl24, Parl, Abcc5, Eif2b5, Dvl3,
Gm16618, Abcf3, Gm15760, Alg3, Eef1akmt4, Eef1ece2, Psmd2, Polr2h, Magef1, Vps8, Liph, Senp2, Tra2b, Gm15651, Dnajb11, Tbccd1, Lpp, Ccdc50, Acap2, Dlg1, Ncbp2as2, Pak2, Gm15729, Wdr53, Fbxo45,
Rnf168, Dynlt2b, Pcyt1a, ENSMUSG00000116957, Tfrc, Lrch3, Osbpl11, Snx4, Zfp148, 1700007L15Rik, Heg1, Gm15657, Itgb5, Umps, Gm15829, Hacd2, ENSMUSG00000116840, Sec22a, Hspbap1, Parp9, Dtx3l, Wdr5b, Cstdc4, Gm10913, Csta3,
Stfa1, Cstdc5, Gm15845, ENSMUSG00000079595, Stfa3, Eaf2, Golgb1, Gm49599, Ndufb4, Lrrc58, Timmdc1, Poglut1, Tmem39a, Arhgap31, Ccdc191, Zdhhc23, Naa50, Atp6v1a, Usf3, Spice1, Rmp64, Gtpbp8, Cd200r4, Atg3, Slc35a5,
Btla, Gm15591, Cip2a, Dzip3, Cd47, Cblb, Nxpe3, Rpl24, Gm28037, Trmt10c, Senp7, Tfg, Tomm70a, Dcbld2, ENSMUSG00000086827, Gm20942, Cldnd1, Nsun3, Arl13b, 4930453N24Rik, Zfp654, Cggbp1, Samsn1, Gm30726, Cxadr,
Gm49604, 4930478L05Rik, Mrpl39, Gabpa, Atp5pf, Hemk2, Ltn1, Usp16, Cct8, B130034C11Rik, Gm49704, Sod1, Scaf4, Mis18a, Urb1, Gm49727, Cfap298, ENSMUSG00000116607, Synj1, A930006K02Rik, Gm49626, Gm49625, Ifnar1, ENSMUSG00000085337, Son,
Gart, Donson, Gm10785, Smim11, Rcan1, Setd4, Morc3, ENSMUSG00000116927, Gm48978, Vps26c, Ets2, Psmg1, Brwd1, ENSMUSG00000117289, Prdm15, C2cd2, B230307C23Rik, ENSMUSG00000097874, Scaf8, Tfb1m, 1700102H20Rik, 3300005D01Rik, Snx9, Tulp4, Mpc1,
Sft2d1, 4930506C21Rik, Gm49987, 1700010I14Rik, Qki, Agpat4, Igf2r, ENSMUSG00000089525, Mrpl18, Tcp1, Acat2, Wtap, ENSMUSG00000085705, Wdr27, 1600012H06Rik, Fam120b, Psmb1, Tbp, Pdcd2, Prdm9, BC002059, Gm6712, Riok2, Gm53028, Lnpep,
Zfp160, Zfp677, Zfp54, Zfp51, Gm49691, Zfp53, Gm50433, Zfp52, 9330136K24Rik, Zfp983, ENSMUSG00000117070, Zfp760, Zfp943, Zfp942, Zfp994, Gm7072, Zfp944, Zfp758, Zfp945, Zfp40, Zfp213, Elob, Prss21, ENSMUSG00000117488, Prss27,
Kctd5, Pdpk1, Amdhd2, Atp6v0c, Tedc2, Ccnf, Abca3, Rnps1, D330041H03Rik, Pgp, Traf7, Snord60, Rab26os, Pkd1, Tsc2, Nthl1, Ndufb10, Msrb1, Meiob, Hagh, Fahd1, Spsb3, Nubp2, Mrps34, Eme2,
Mapk8ip3, Ift140, Uqcc4, Chtf18, Rpusd1, Haghl, Antkmt, Wdr24, Jmjd8, Stub1, Rhot2, Mettl26, Rab40c, Capn15, 1700022N22Rik, Nme4, Axin1, Fam234a, Luc7l, Gm50275, Ergic1, Dusp1, Atp6v0e, Crebrf, Bnip1,
Cuta, Zbtb9, Gm50253, Itpr3, Uqcc2, Rps10, ENSMUSG00000087387, Gm49804, Ilrun, Snrpc, Taf11, Gm49801, Anks1, Tcp11, Zfp523, ENSMUSG00000117171, Def6, ENSMUSG00000002250, Fance, Rpl10a, Gm49889, Fkbp5, ENSMUSG00000066170, ENSMUSG00000097714, Srsf3,
Gm16196, ENSMUSG00000117007, Rab44, Ppil1, Gm50068, Fgd2, ENSMUSG00000117575, Rnf8, ENSMUSG00000098374, ENSMUSG00000117376, ENSMUSG00000117786, ENSMUSG00000118295, Pde9a, Gm50103, Pdxk-ps, ENSMUSG00000097305, Brd4, Gm26549, Rasal3, Cyp4f16, Zfp871, ENSMUSG00000091968, Zfp870, Cyp4f13, Cyp4f41-ps,
Zfp472, Zfp81, Zfp101, Adamts10, Myo1f, Pram1, Hnrnpm, Kifc1, Daxx, BC051226, Gm19412, B3galt4, Rps18, Vps52, H2-K1, Ring1, Mir219a-1, Gm26940, Mir219c, Slc39a7, Rxrb, Gm20427, H2-Oa, H2-DMb2, Btnl2,
Gpsm3, Agpat1, Ppt2, Gm20460, Fkbpl, Gm20461, Atf6b, Stk19-ps1, Dxo, Whr1, Nelfe, Skic2, Zbtb12, Hspa1b, Lsm2, ENSMUSG00000073415, Vars1, ENSMUSG00000096022, Clic1, Ly6g5b, Csnk2b, Gpank1, D17H6S53E, Gm20522, Bag6,
Lst1, Atp6v1g2, Nfkbil1, Ddx39b, Gm22589, H2-D1, Cchcr1, Tcf19, Vars2, Ppp1r18, ENSMUSG00000087443, Atat1, Mrps18b, Ppp1r10, Abcf1, Gnl1, Prr3, H2-T22, Gm6034, H2-T10, ENSMUSG00000092277, ENSMUSG00000092317, Rpp21, Trim39, Ppp1r11,
Cenpq, Mmut, Tnfrsf21, ENSMUSG00000089849, Supt3, Cdc5l, B230354K17Rik, Nfkbie, Slc35b2, Slc29a1, F630040K05Rik, Rsph9, Mad2l1bp, Polh, Xpo5, Polr1c, Yipf3, Dlk2, Cul7, Rrp36, Ppp2r5d, Cnpy3, Pex39, Rpl7l1, Trerf1,
Mrps10, Ccnd3, Tomm6, Tomm6os, Tfeb, Trem1, Trem3, Nfya, Oard1, Mocs1, Gm20540, Rftn1, Tbc1d5, Rab5a, Kat2b, Sgo1, Pot1b, Zfp959, Zfp119b, Yju2, Gm16712, Sh3gl1, Ubxn6, Hdgfl2, Sema6b,
Mydgf, Dpp9, Fem1a, Ticam1, Uhrf1, Safb2, Safb, Ranbp3, Ndufa11, Vmac, Nrtn, Dus3l, Clpp, Gtf2f1, ENSMUSG00000109739, Dennd1c, Fer, A930002H24Rik, Pja2, Gm17133, Ppp4r1, Ralbp1, Ankrd12, Washc1, Rab12,
ENSMUSG00000073374, Ndc80, Mettl4-ps1, Wdr43, ENSMUSG00000117637, Ypel5, Lbh, Memo1, Slc30a6, Yipf4, Birc6, Ttc27, Fez2, Strn, Eif2ak2, Cebpzos, Cebpz, Ndufaf7, Qpct, Hnrnpll, Srsf7, Ttc39d, Gemin6, Sos1, Thumpd2,
Eml4, ENSMUSG00000117442, Thada, Prepl, Camkmt, Srbd1, Epas1, Rhoq, Pigf, Cript, Socs5, Msh2, Kcnk12, Msh6, Fbxo11, Gm1976, Mtpap, Kif5b, ENSMUSG00000117519, Mkx, ENSMUSG00000117356, Usp14, Rock1, Mib1, Rbbp8,
Gm50069, Riok3, Ttc39c, Gm50063, Impact, Ss18, ENSMUSG00000117613, Gm50035, Trappc8, Rnf125, Rnf138, Garem1, Mapre2, Zfp397, Zscan30, Zfp35, Zfp24, Ino80c, Galnt1, Rmp24, Slc39a6, Elp2, Mocos, Pik3c3, Slc25a46,
ENSMUSG00000092124, Polr2d, Gm26533, Wdr33, Sft2d3, Map3k2, Ercc3, Wdr36, Apc, Fam13b, Brd8, Kif20a, Kdm3b, Egr1, Etf1, Gm22200, Paip2, Gm50163, Spata24, Gm50318, Smim33, Sting1, ENSMUSG00000100320, ENSMUSG00000118358, Gm50199,
Ankhd1, Sra1, Slc35a4, Apbb3, Cd14, Wdr55, Taf7, Pcdhgc3, Diaph1, Arap3, Dele1, 1700086O06Rik, ENSMUSG00000099488, Yipf5, Lars1, Tcerg1, Dcp2, Pggt1b, Ticam2, Tmed7, Eif1a, Ap3s1, Atg12, Srfbp1, Cep120,
Csnk1g3, Gm33732, Lmnb1, C330018D20Rik, Dctn4, Rbm22, Rps14, Tcof1, Hmgxb3, Slc26a2, Csnk1a1, Pcyox1l, Grpel2, 1500015A07Rik, Fbxo38, Spink10, Napg, Txnl1, Nars1, Gm50368, ENSMUSG00000118101, Oacyl, Gm50148, Chmp1b, Gm50169,
Ptpn2, Seh1l, Gm26910, Cep192, 4930549G23Rik, Rnmt, Mims1, Tcf4, 4930503L19Rik, Stard6, Elac1, Ska1, Rpl17, Gm23301, Snord58b, BC031181, Gm50313, Dym, Zbtb7c, Hdhd2, Pias2, Ark2n, ENSMUSG00000056682, F830208F22Rik, Epg5,
Adnp2, Gm50209, Ctdp1, Atp9b, Zfp236, Gm10524, ENSMUSG00000117888, Ptgr3, Zfp407, Cndp2, Cyb5a, Rttn, Mir6359, Mrpl21, Ighmbp2, Tesmin, Ppp6r3, Aldh3b1, Gm50327, Unc93b1, Acy3, Ndufv1, Gstp3, Aip, Coro1b,
Ptprcap, Gm50230, Pcx, Rbm4, Rbm14, Gm21992, Ccs, Ccdc87, Actn3, Zdhhc24, Mrpl11, Slc29a2, B4gat1, Gm50388, Yif1a, Sf3b2, Gm50203, Eif1ad, Banf1, Sart1, ENSMUSG00000117959, Fibp, Cfl1, Gm31166, Ap5b1,
Rnaseh2c, Kat5, Rela, Sipa1, Map3k11, Pcnx3, Gm16538, Znrd2, Gm50387, Malat1, Gm37376, Frmd8, Slc25a45, Tigd3, Cdc42ep2, Pola2, Capn1, Znhit2, Vps51, Cdca5, Zfpl1, Sac3d1, Snx15, Ppp2r5b, Atg2a,
Ehd1, Gm14963, Cdc42bpg, Map4k2, Rasgrp2, Ccdc88b, Prdx5, Trmt112, Esrra, Gpr137, Bad, Fkbp2, Dnajc4, Nudt22, Trpt1, Cox8a, Rcor2, Mark2, Atl3, Slc22a8, Slc3a2, Stx5a, Zbtb3, Bscl2, Ubxn1,
Snora57, 1810009A15Rik, Mir5136, Gm49416, Ints5, B3gat3, Mta2, Tut1, Eef1g, ENSMUSG00000024658, Incenp, ENSMUSG00000118100, Gm50324, Gm50345, Rab3il1, Mir6993, Fen1, Tmem258, Sdhaf2, Cpsf7, Tmem216, Tmem138, Cyb561a3, Cd5, Slc15a3,
ENSMUSG00000118027, Tmem109, Prpf19, Ccdc86, Ms4a7, Ms4a3, Mrpl16, Patl1, Osbp, Gm45116, Fam111a, ENSMUSG00000086213, Zfp91, Lpxn, Gm44505, Psat1, Gcnt1, Ostf1, Nmrk1, Rorb, Gda, Gm3443, Klf9, Ptar1, Tjp2,
Zng1, Dock8, Dmrt1, Dmrt2, 2610016A17Rik, Smarca2, Pum3, Rfx3, D930032P07Rik, Cdc37l1, Jak2, Insl6, Cd274, Cstf2t, Sgms1, Atad1, Gm29946, Rnls, Lipn, Ifit2, Pank1, Kif20b, Pcgf5, Gm47735, Tnks2,
Btaf1, Kif11, Ffar4, Fra10ac1, Noc3l, Pdlim1, Sorbs1, Zfp518a, Mir8092, Tm9sf3, Lcor, Frat1, Rrp12, Pgam1, Zdhhc16, Exosc1, Marveld1, Zfyve27, R3hcc1l, Pyroxd2, Hps1, Gm16244, Slc25a28, BC037704, Cutc,
Cox15, 4933403J19Rik, Dnmbp, Chuk, Bloc1s2, Scd2, Hif1an, Mrpl43, Twnk, Lzts2, ENSMUSG00000117848, Btrc, ENSMUSG00000114673, Poll, Dpcd, Kcnip2, Hps6, Pprc1, Nolc1, 4833438C02Rik, Cuedc2, 2310034G01Rik, Actr1a, Arl3, Sfxn2,
Wbp1l, Ina, Pcgf6, Taf5, Pdcd11, Atp5mk, Stn1, Slk, Sfr1, Gsto1, Gsto2, ENSMUSG00000092966, Itprip, Xpnpep1, Add3, Smndc1, ENSMUSG00000117768, ENSMUSG00000097636, Dusp5, Gm50394, Pdcd4, Shoc2, Bbip1, Acsl5, Casp7,
Dclre1a, Nhlrc2, Atrnl1, ENSMUSG00000110210, Rab11fip2, ENSMUSG00000091378, ENSMUSG00000043623, Fam204a, Eif3a, Grk5, Zfp950, Csf2ra, Gm4242, Meig1, Dclre1c, Suv39h2, Cdnf, Msantd7, Hspa14, Frmd4a, Optn, Nudt5, Cdc123, Usp6nl, ENSMUSG00000118578,
Atp5f1c, Kin, Itih5, Gm37851, Fbh1, Mindy3, Rsu1, Gm13270, Arl5b, Nsun6, ENSMUSG00000086340, Mir7655, Dnajc1, 4930447M23Rik, Apbb1ip, Pdss1, ENSMUSG00000069136, Abi1, Yme1l1, Mastl, Spopl, Il1rn, Psd4, Gm13459, Zmynd19,
Nelfb, Ndor1, Tmem203, Tprn, Dpp7, Uap1l1, Paxx, C8g, Traf2, Edf1, Ubac1, Nacc2, Tmem250, Gpsm1, Snapc4, Gm13563, Pmpca, Entr1, Surf6, Med22, Surf2, Surf1, Surf4, Stkld1, Cacfd1,
Vav2, Wdr5, Gm13421, Olfm1, Ak8, Spaca9, Cfap77, Ttf1, Setx, Ntng2, 6530402F18Rik, Med27, Coq4, Trub2, Slc27a4, Urm1, Cercam, Odf2, Sptan1, Dync2i2, Set, Pkn3, Zer1, Tbc1d13, Spout1,
Kyat1, Nup188, Dolk, Gm16323, Ptpa, Tor1a, Fnbp1, Gpr107, D330023K18Rik, Fubp3, Abl1, Gm13427, LOC139307843, Nup214, ENSMUSG00000050592, Golga2, Mir3154, Mir199b, Bbln, Ptges2, Slc25a25, Naif1, Cdk9, Mir2861, Mir3960,
Ttc16, Ptrh1, Slc2a8, Zbtb34, Zbtb43, ENSMUSG00000089596, Pbx3, Mapkap1, Gapvd1, Hspa5, Rabepk, Fbxw2, Phf19, ENSMUSG00000083533, Cntrl, Gsn, Gm43761, Gm35202, Morn5, Ndufa8, Mrrf, Rbm18, Pdcl, Rc3h2, Zbtb6,
Rabgap1, Zbtb26, Dennd1a, Gm25081, ENSMUSG00000108210, Psmb7, Nr6a1, Rpl35, Arpc5l, Golga1, Scai, Arhgap15, Gm13481, Acvr2a, Orc4, Mbd5, Epc2, Nmi, Stam2, Arl6ip6, Prpf40a, Nr4a2, Gpd2, ENSMUSG00000054181, Pkp4,
Ccdc148, Gm13572, ENSMUSG00000082330, Cd302, ENSMUSG00000088340, Tank, Psmd14, Gm13565, Ifih1, Galnt3, Gm28638, Nostrin, Dhrs9, Bbs5, Ppig, Mettl5, ENSMUSG00000085735, Tlk1, Dcaf17, Mettl8, Dync1i2, Hat1, Dlx1as, ENSMUSG00000064263, Map3k20,
Scrn3, Cirsr, Wipf1, Atf2, Mtx2, Ift70b, Ift70a2, Ift70a1, Prkra, Plekha3, Sestd1, Ube2e3, Gm13674, Dnajc10, Nckap1, Dusp19, Nup35, Zc3h15, Itgav, Calcrl, Ctnnd1, Btbd18, Selenoh, Zdhhc5, Clp1,
Timm10, Slc43a1, P2rx3, Ssrp1, Mtch2, Kbtbd4, Ndufs3, Celf1, Gm13778, Spi1, Madd, Ddb2, Cstpp1, Ckap5, Arhgap1, Zfp408, Harbi1, Atg13, Chrm4, Dgkz, Pex16, Slc35c1, Prdm11, Ext2, Accs,
Alkbh3, Mir129-2, Mir129b, Prr5l, Commd9, Trim44, Gm13872, Cd44, Nat10, ENSMUSG00000076233, ENSMUSG00000082845, Lmo2, Cstf3, Eif3m, Dnajc24, ENSMUSG00000074981, Arl14ep, Kif18a, Or4k51, Or4f6, Lpcat4, Nop10, Emc4, Emc7, Fmn1,
ENSMUSG00000085448, Arhgap11a, Aqr, Zfp770, Cdin1, Gm13977, Srp14, Bmf, Bub1b, Ankrd63, Plcb2, Inafm2, Knstrn, Bahd1, Ccdc32, Knl1, Rad51, Ino80, Chp1, Oip5os1, Ndufaf1, Rpap1, Gm28042, ENSMUSG00000087458, Jmjd7,
Ehd4, Vps39, Tmem87a, Ganc, Ubr1, Tmem62, ENSMUSG00000105465, Ccndbp1, Zscan29, Tubgcp4, Trp53bp1, Pdia3, Catsper2, Hypk, Serinc4, Wdr76, Mfap1a, Golm2, Gm14019, Eif3j1, ENSMUSG00000104603, Spg11, Bloc1s6, Bloc1s6os, Secisbp2l,
Galk2, Dtwd1, Fam227b, Atp8b4, Slc27a2, Usp8, Trpm7, Sppl2a, Ap4e1, Blvra, Itpripl1, Snrnp200, 1810024B03Rik, Ciao1, Tmem127, Stard7, ENSMUSG00000103957, Dusp2, Fahd2a, Zfp661, Mtln, Bub1, Gm14009, Gm14010, Tmem87b,
Zc3h8, Chchd5, ENSMUSG00000103532, Ckap2l, Gm14023, Gm25703, Sirpa, Stk35, Snrpb, Snord110, Idh3b, Vps16, Pced1a, Mrps26, 4930473A02Rik, Ubox5, Fastkd5, Siglec1, Mavs, ENSMUSG00000082044, Tmem230, Pcna, ENSMUSG00000087377, Gpcpd1, Shld1,
Crls1, Gm14104, Tmx4, Plcb1, Mkks, Slx4ip, Gm56450, Tasp1, Kif16b, Snrpb2, Dstn, Zfp133-ps, Sec23b, Smim26, Naa20, Crnkl1, Xrn2, Thbd, Zfp1001, Acss1, Gins1, Fkbp1a, ENSMUSG00000087433, Psmf1, Slc52a3,
Csnk2a1, Rbck1, 6820408C15Rik, Zcchc3, H13, Bcl2l1, Tpx2, Pdrg1, Tm9sf4, Kif3b, Asxl1, 2500004C02Rik, Commd7, Mapre1, Cdk5rap1, Cbfa2t2, Zfp341, ENSMUSG00000097602, Raly, Eif2s2, Ahcy, ENSMUSG00000109877, Dynlrb1, Ggt7, Trpc4ap,
Edem2, Eif6, Gm16098, Ergic3, 6430550D23Rik, Rbm39, Cnbd2, Scand1, Norad, Aar2, Gm37790, Rab5if, 5430405H02Rik, Sla2, Ndrg3, Rpn2, Mroh8, Manbal, Blcap, Ctnnbl1, Tti1, Rprd1b, Snhg17, Snhg11, Ralgapb,
Ppp1r16b, Mafb, Top1, Zhx3, Ift52, Oser1, ENSMUSG00000099632, Serinc3, 0610039K10Rik, Ywhab, Tomm34, Slpi, Gm14302, Gm20458, Dbndd2, Dnttip1, Wfdc3, Acot8, Zswim3, Pcif1, Zfp335, Zfp335os, Slc35h1, Elmo2, Zfp663,
Trp53rka, Eya2, Zmynd8, ENSMUSG00000085274, ENSMUSG00000085129, Prex1, ENSMUSG00000093063, Trp53rkb, Stau1, Znfx1, Zfas1, ENSMUSG00000098430, Gm23201, ENSMUSG00000077698, Slc9a8, Spata2, Snai1, Cebpb, Gm14321, ENSMUSG00000087684, Ptpn1, ENSMUSG00000092849, Pard6b, Mocs3, Dpm1,
ENSMUSG00000093752, Gm14237, Zfp64, Pfdn4, Gm16796, Cass4, Rtf2, LOC118568483, Rbm38, ENSMUSG00000087382, Zbp1, Vapb, Stx16, Npepl1, Gnasas1, ENSMUSG00000098342, ENSMUSG00000098535, Atp5f1e, Prelid3b, Osbpl2, Adrm1, Rps21, Mir3091, Ogfr, Dido1,
Gid8, Slc17a9, Helz2, Rtel1, Zgpat, Arfrp1, Zfp512b, Samd10, Prpf6, Rgs19, Polr3k, Pex2, Zbtb10, ENSMUSG00000088229, C030034L19Rik, ENSMUSG00000088004, Impa1, E2f5, Rbis, Ca2, Ythdf3, Gm37979, ENSMUSG00000082766, ENSMUSG00000048106, Tbl1xr1,
Gm43672, Nceh1, Mir3092, Tnik, Eif5a2, 1700112D23Rik, Rpl22l1, ENSMUSG00000103827, Mynn, Gpr160, Phc3, Prkci, Zmat3, Pik3ca, Mfn1, Actl6a, Ndufb5, Mrpl47, Ttc14, Ccdc39, Dcun1d1, ENSMUSG00000085655, Hspa4l, Plk4, Mfsd8,
Abhd18, Gm2011, 6430590A07Rik, Slc7a11, Gm37199, Elf2, 4930577N17Rik, Mgarp, Rab33b, Gm38160, Gm37261, Cog6, Ufm1, Exosc8, Alg5, Commd2, Rnf13, Serp1, Eif2a, ENSMUSG00000106553, Selenot, Mbnl1, Dhx36, Slc33a1, Gm26850,
Gmps, Ssr3, ENSMUSG00000048916, Tiparp, 4931440P22Rik, Mir8120, Lekr1, Ccnl1, Gm37305, Mlf1, Gm17402, Schip1, Arl14, Nmd3, Serpini1, Pdcd10, Ppid, Tmem144, Gask1b, ENSMUSG00000102191, Plrg1, Tlr2, Mnd1, ENSMUSG00000074513, Tmem154,
Fbxw7, Sh3d19, Rps3a1, Gm37933, Dclk2, Cd1d1, Etv3, Arhgef11, ENSMUSG00000093230, Pear1, Prcc, Mettl25b, Isg20l2, Gpatch4, 1700113A16Rik, Pmf1, Slc25a44, Sema4a, Lmna, Gm37584, Mex3a, Mir1905, Ubqln4, Lamtor2, Ssr2,
Arhgef2, ENSMUSG00000093390, Khdc4, Gm43714, Syt11, Clk2, Scamp3, Gba1, Thbs3, Muc1, Krtcap2, Trim46, Dpm3, Efna4, ENSMUSG00000097004, Flad1, Pbxip1, Pmvk, Adar, Ube2q1, 4632404H12Rik, Atp8b2, Rps27, Slc39a1, Crtc2,
Ints3, Ilf2, S100a8, S100a9, Ivl, Tdrkh, Gm42463, Tuft1, ENSMUSG00000085250, Gm15264, Cgn, Pogz, Psmb4, Pi4kb, Zfp687, ENSMUSG00000085956, Psmd4, Vps72, Lysmd1, Scnm1, Tnfaip8l2, Cdc42se1, Mllt11, Cers2, ENSMUSG00000093424,
Setdb1, Mcl1, Tars2, Rprd2, C920021L13Rik, Plekho1, Vps45, Otud7b, ENSMUSG00000097204, Bola1, H2ac21, Gm15444, ENSMUSG00000106431, Gm20632, H2ac19, ENSMUSG00000106587, H2ac18, Gm20634, ENSMUSG00000105610, Gm42743, H3c13, Gm20628, H2bc18, Fcgr1, ENSMUSG00000095701,
ENSMUSG00000064796, Terc, Txnip, Polr3gl, Rbm8a, 6330549D23Rik, Pex11b, Gm42957, Nudt17, Gja5, Acp6, Chd1l, Gm43075, Fmo5, Sec22b, Gm15999, Phgdh, Gdap2, Wdr3, Ttf2, Slc22a15, Sike1, Nras, Hipk1, Gm15471,
Dclre1b, Ap4b1, Gm43064, Phtf1, Phtf1os, ENSMUSG00000088016, Magi3, Ppm1j, Rhoc, Mov10, Cttnbp2nl, Ddx20, I830077J02Rik, Wdr77, Gm42890, Ovgp1, Dennd2d, 2010016I18Rik, Lamtor5, Strip1, ENSMUSG00000078604, Gstm1, Ampd2, Gm12500, Gnai3,
Cyb561d1, Psma5, ENSMUSG00000085102, Sars1, Tmem167b, Taf13, Prmt6, Rnpc3, Dph5, A930005H10Rik, Extl2, Slc30a7, Vcam1, Sass6, Trmt13, Slc35a3, Agl, Snx7, Ptbp2, Rwdd3, F3, Gm43823, Abcd3, Gclm, Dnttip2,
Mettl14, Snora24, ENSMUSG00000104960, ENSMUSG00000105116, Gm42525, Gm43355, Larp7, Zgrf1, Ap1ar, Gm43653, Elovl6, Gm35986, Egf, Gar1, Casp6, Ostc, Gm43351, Aimp1, Tbck, Ints12, Gstcd, Ppa2, Gm43254, Mir1895, ENSMUSG00000097911,
Cisd2, Ube2d3, 4930539J05Rik, Manba, Nfkb1, Bank1, Dnajb14, Lamtor3, Gm43689, Trmt10a, Mttp, Adh6b, Adh5, Eif4e, Mir1956, Rap1gds1, Stpg2, Pdlim5, Gtf2b, Pkn2, 9530052C20Rik, Gm43646, Bcl10, 2410004B18Rik, Ctbs,
Fubp1, Dnajb4, Usp33, Zzz3, Pigk, Lrriq3, Fpgt, Zranb2, ENSMUSG00000105834, 1810013D15Rik, Cth, Depdc1a, Tmem68, Tgs1, Ubxn2b, ENSMUSG00000085295, Gm11827, Ccne2, Dpy19l4, Virma, Rad54b, Decr1, Nbn, Rmdn1, Ccnc,
Tstd3, Usp45, Pnisr, Coq3, Mms22l, Map3k7, Casp8ap2, Lyrm2, Pnrc1, Rngtt, Gm11934, Slc35a1, Cfap206, Smim8, Zfp292, Ndufb6, 4930509K18Rik, Aptx, Dnaja1, Mir207, Smu1, Bag1, Chmp5, Nol6, Dcaf12,
Ubap1, Fam219a, Dnai1, Dctn3, Il11ra1, Ccl27a, Atosb, ENSMUSG00000096974, Atp8b5, Arhgef39, Tln1, Creb3, Gba2, Rgp1, Glipr2, Clta, Rnf38, Melk, Zcchc7, Polr1e, Tomm5, Trmt10b, Exosc3, ENSMUSG00000085876, Ccdc180,
Ncbp1, Tstd2, Xpa, Trmo, Nans, Tbc1d2, Gm568, Col15a1, Erp44, Invs, Tex10, Zfp189, Mrpl50, Rnf20, Nipsnap3b, Rad23b, Epb41l4b, Txn1, Dnajc25, ENSMUSG00000092345, E130308A19Rik, Inip, Snx30, Slc31a1, Fkbp15,
Alad, Akna, Whrn, Tlr4, Cdk5rap2, Kdm4c, ENSMUSG00000085482, Dmac1, Zdhhc21, Snapc3, Bnc2, Cntln, Haus6, Rps6, Hacd4, Cdkn2a, Cdkn2b, Caap1, Mysm1, ENSMUSG00000086251, Junos, Gm12708, Tm2d1, ENSMUSG00000088548, Usp1,
Itgb3bp, Leprot, Pde4b, Dynlt5, Mier1, Dnai4, Oma1, Usp24, Pars2, Tmem59, Tceanc2, Magoh, Czib, Cpt2, Coa7, Orc1, Prpf38a, Cc2d1b, Gm12743, Kti12, Nrdc, Osbpl9, Rnf11, Faf1, Foxe3,
Cmpk1, Gm24045, Tal1, Efcab14, Mob3c, Lrrc41, Uqcrh, Rad54l, Mast2, Ipp, C530005A16Rik, Prdx1, Ccdc163, Mmachc, Mutyh, Toe1, Hpdl, Zswim5, Btbd19, Plk3, Rps8, Gm26330, Snord55, ENSMUSG00000094405, ENSMUSG00000096280,
Rnf220, Dmap1, Dph2, Hyi, Med8, Szt2, Elovl1, Cdc20, Ebna1bp2, Cfap57, Gm12862, P3h1, AU022252, Ppih, Foxj3, Frg2f1, Smap2, Zmpste24, Rlf, Cap1, Mycl, Ppie, ENSMUSG00000089588, Macf1, Utp11,
Fhl3, Sf3a3, Gm12915, Mtf1, Cdca8, Airim, Gnl2, Dnali1, Snip1, Meaf6, Gm12932, Csf3r, Stk40, Eva1b, Adprs, Ago3, Psmb2, AU040320, Ncdn, Zmym1, Zmym6, Smim12, Gja4, ENSMUSG00000087470, Zscan20,
Phc2, Ak2, Rbbp4, Bsdc1, Tmem234, Eif3i, Khdrbs1, Ptp4a2, Pef1, Hcrtr1, Zcchc17, Snrnp40, Pum1, Sdc3, Srsf4, Epb41, Ythdf2, Gmeb1, ENSMUSG00000077323, Taf12, Snhg12, Trnau1ap, Snora73a, Snhg3, Phactr4,
Med18, Eya3, Xkr8, Themis2, ENSMUSG00000081647, Ppp1r8, Stx12, Gm13033, Fam76a, Map3k6, Tmem222, Wdtc1, Slc9a1, Mir5122, Nudc, Gpn2, Pigv, Dhdds, Pdik1l, Paqr7, Mtfr1l, Rsrp1, Syf2, Clic4, Pnrc2,
Gm13006, Fuca1, Gale, Lypla2, Eloa, ENSMUSG00000059291, Hnrnpr, Luzp1, Cdc42, ENSMUSG00000101493, Eif4g3, Hp1bp3, Sh2d5, Ddost, Pink1, ENSMUSG00000098364, Mul1, Camk2n1, Micos10, Capzb, ENSMUSG00000087943, ENSMUSG00000092909, Gm52956, Ubr4, Iffo2,
Gm21969, ENSMUSG00000086159, Padi3, 4930515B02Rik, Padi2, Sdhb, Atp13a2, Necap2, Fbxo42, Cplane2, Zbtb17, Spen, Fblim1, Casp9, Prdm2, Pramel12, Zfp268, Zfp984, Gm20707, Zfp933, 2510039O18Rik, Mthfr, Clcn6, Agtrap, Disp3,
Mtor, Exosc10, Tardbp, Ciroz, Gm13203, Ube4b, Lzic, Nmnat1, Pik3cd, ENSMUSG00000084807, Gm13065, H6pd, Gpr157, Tnfrsf9, Gm23405, Vamp3, Camta1, Thap3, Zbtb48, Gpr153, Icmt, Kcnab2, A430005L14Rik, Lrrc47, Wrap73,
Tprg1l, Tnfrsf14, Rer1, Morn1, Ski, Faap20, Nadk, Slc35e2, Cdk11b, Gm16023, Mib2, Ssu72, Ccnl2, Aurkaip1, Acap3, Pusl1, Ube2j2, Tnfrsf18, Gm16008, 9430015G10Rik, Fam133b, Gm43017, Gatad1, Krit1, Ankib1,
Akap9, Cyp51, Cdk14, Cldn12, Crot, ENSMUSG00000099209, Gm37153, Dmtf1, Fam185a, Ccdc146, Armc10, Fbxl13, Napepld, Pmpcb, Psmc2, Dnajc2, Kmt2e, 5031425E22Rik, ENSMUSG00000105987, Rint1, Abcb8, Cdk5, Fastk, Tmub1, ENSMUSG00000105858,
Mir671, Rheb, Galntl5, 1700096K18Rik, Xrcc2, Paxip1, Cnpy1, Nom1, Ube3c, Dnajb6, ENSMUSG00000053121, Tyms, Slc35f6, Mir5625, Cenpa, Agbl5, Ost4, Mpv17, ENSMUSG00000101678, Gtf3c2, Eif2b4, Snx17, Zfp513, Ppm1g, Nrbp1
